synaptic vesicle membrane organization
Homo sapiens, Harmonizome dataset GO Biological Process Annotations 2025

A process that is carried out at the cellular level which results in the assembly, arrangement of constituent parts, or disassembly of the membrane surrounding a synaptic vesicle. (Gene Ontology, GO_0048499)

Link: http://amigo.geneontology.org/amigo/term/GO:0048499
Set type: biological process
Association: gene-biological process associations from curated gene annotations
Measurement: association by literature curation

Genes (14):
- STX11 (syntaxin 11)
- SYNGR1 (synaptogyrin 1)
- SYNGR2 (synaptogyrin 2)
- SNAP23 (synaptosome associated protein 23)
- PRRT2 (proline rich transmembrane protein 2)
- STX19 (syntaxin 19)
- TOR1A (torsin family 1 member A)
- AP3D1 (adaptor related protein complex 3 subunit delta 1)
- SNAP25 (synaptosome associated protein 25)
- SNAP47 (synaptosome associated protein 47)
- SNAP29 (synaptosome associated protein 29)
- STX1B (syntaxin 1B)
- SYP (synaptophysin)
- STX2 (syntaxin 2)
